Curated Gene Ontology annotations of one organism
Evidence codes: EXP inferred from experiment; IDA direct assay

extracellular region (cellular component, GO:0005576)
- P0C2F3 (Potassium channel toxin Tst-beta-KTx): located in, EXP PMID:17141373; located in, EXP PMID:17270501
- P0C8X6 (Peptide 2412): located in, EXP PMID:17270501
- P0C8X1 (Peptide 9797): located in, EXP PMID:17270501
- P0DPT4 (Potassium channel toxin alpha-KTx 4.7): located in, EXP PMID:30553160
- P0C8X7 (Peptide 2900): located in, EXP PMID:17270501
- P56612 (Toxin Tst1): located in, IDA PMID:8611151
- P0C8X5 (Toxin Tst3): located in, EXP PMID:17270501
- P0C8W4 (Potassium channel toxin TstKMK): located in, EXP PMID:17270501
- P0C8X4 (Venom metalloproteinase): located in, EXP PMID:17270501
- P0C8X3 (Cysteine-rich venom protein): located in, IDA PMID:17270501

toxin activity (molecular function, GO:0090729)
- P56612: enables, IDA PMID:8611151

biological process involved in interaction with host (biological process, GO:0051701)
- P56612: involved in, IDA PMID:8611151

venom-mediated inhibition of voltage-gated potassium channel activity (biological process, GO:0044562)
- P0CB56 (Potassium channel toxin alpha-KTx 4.6): involved in, IDA PMID:19500613

Organism: Tityus stigmurus
